# RNA Polymerase I Promoter Clearance

Organism: Rattus norvegicus
Source: Reactome, Enrichment Map gene sets
Note: members projected from human orthologs

Genes (62):
H2ac10, H2ac4, Taf1d, Cdk7, Polr1e, H2bc27, Gtf2h2, H2aj, LOC120098305, H2az2, Cbx3, Polr2e, Polr2f, Hdac1, Polr1g, Chd3, H2ac18, Polr1c, H2bc1, Gatad2a, ENSRNOG00000066901, Polr1f, Rrn3, Polr1a, H2bc12,
Polr1b, Gtf2h3, Ercc2, Chd4, Hist1h2bc, Mta1, Gtf2h5, H3c15, Ercc3, Ubtf, H4c1, H2ax, AC109542.1, Mnat1, Ercc6, Gatad2b, ENSRNOG00000062927, Mta3, Polr1h, Mbd2, Hist1h2bq, H2ab2, Mbd3, Ccnh, Taf1b,
Tbp, Taf1a, Ehmt2, Hist1h2bo, Mta2, Rbbp7, H3f3b, Mapk3, Hdac2, Taf1c, Ttf1, Gtf2h1

Identifier: R-RNO-73854.1
